regulation of inflammatory response to wounding
Mus musculus, Gene Ontology annotations

Any process that modulates the frequency, rate or extent of the inflammatory response to wounding.

Identifier: GO:0106014
Parent terms: is a regulation of inflammatory response; is a regulation of response to wounding
Regulates: regulates inflammatory response to wounding
Child terms with annotated genes: negative regulation of inflammatory response to wounding (12); positive regulation of inflammatory response to wounding (3)
Aspect: biological process
Evidence codes: IMP mutant phenotype

Genes annotated directly (1):
- Alox5 (arachidonate 5-lipoxygenase): involved in, IMP PMID:28965882

Further genes annotated to more specific terms (13):
Cd24a, Dsg2, Extl3, Git1, Grn, Il17a, Il33, Mdk, Ptpn6, Reg3a, Reg3g, Siglecg, Stat3
